# attention deficit hyperactivity disorder

Organism: Caenorhabditis elegans
Source: Alliance of Genome Resources disease annotations
Evidence codes: IEA electronic annotation

A specific developmental disorder that is characterized by co-existence of attentional problems and hyperactivity, with each behavior occurring infrequently alone and symptoms starting before seven years of age.

Associated genes (40):
- apl-1 (Amyloid-beta-like protein): implicated via orthology, IEA based on APP (Hsa)
- gpb-2 (Guanine nucleotide-binding protein subunit beta-2): implicated via orthology, IEA based on GNB5 (Hsa)
- F46A8.3 (Galectin): marker via orthology, IEA based on Lgals3 (Rno)
- unc-38 (Acetylcholine receptor subunit alpha-type unc-38): implicated via orthology, IEA based on Chrnb2 (Mmu)
- tph-1 (Biopterin-dependent aromatic amino acid hydroxylase family profile domain-containing protein): implicated via orthology, IEA based on TPH2 (Hsa); IEA based on TPH1 (Hsa)
- ric-4 (Synaptosomal-associated protein): implicated via orthology, IEA based on Snap25 (Mmu)
- dat-1 (Sodium-dependent dopamine transporter): implicated via orthology, IEA based on DAT (Dme), SLC6A3 (Hsa), Slc6a3 (Mmu)
- ptr-4 (SSD domain-containing protein): implicated via orthology, IEA based on Ptchd1 (Mmu)
- lat-2 (Latrophilin-like protein LAT-2): implicated via orthology, IEA based on Cirl (Dme)
- fkh-7 (Fork-head domain-containing protein): implicated via orthology, IEA based on FOXP2 (Hsa)
- mgl-3 (G-protein coupled receptors family 3 profile domain-containing protein): implicated via orthology, IEA based on GRM8 (Hsa)
- kin-20 (Casein kinase I isoform delta): implicated via orthology, IEA based on Csnk1d (Mmu)
- unc-63 (Acetylcholine receptor subunit alpha-type unc-63): implicated via orthology, IEA based on Chrnb2 (Mmu)
- ser-4 (G-protein coupled receptors family 1 profile domain-containing protein): implicated via orthology, IEA based on HTR1B (Hsa)
- nmr-2 (Ionotropic glutamate receptor C-terminal domain-containing protein;PBPe domain-containing protein): marker via orthology, IEA based on Grin2b (Rno)
- mef-2 (MEF2 transcription factor homolog): implicated via orthology, IEA based on Mef2 (Dme)
- lat-1 (Latrophilin-like protein 1): implicated via orthology, IEA based on Adgrl3 (Mmu), Cirl (Dme)
- cdka-1 (Cyclin-dependent kinase 5 activator 1): implicated via orthology, IEA based on Cdk5r1 (Mmu)
- mod-5 (Transporter): implicated via orthology, IEA based on SLC6A4 (Hsa)
- lec-7 (putative galaptin lec-7): marker via orthology, IEA based on Lgals3 (Rno)
- dop-1 (Dopamine receptor 1): implicated via orthology, IEA based on DRD5 (Hsa)
- trpp-9 (Trafficking protein particle complex subunit 9): implicated via orthology, IEA based on brun (Dme)
- octr-1 (G-protein coupled receptors family 1 profile domain-containing protein): implicated via orthology, IEA based on ADRA2A (Hsa)
- lec-8 (putative galaptin lec-8): marker via orthology, IEA based on Lgals3 (Rno)
- Y94H6A.7 (Low molecular weight phosphotyrosine protein phosphatase): implicated via orthology, IEA based on ACP1 (Hsa)
- C06C3.3 (Doublecortin domain-containing protein): implicated via orthology, IEA based on DCDC2 (Hsa)
- tbh-1 (Tyramine beta-hydroxylase): implicated via orthology, IEA based on DBH (Hsa)
- F49F1.11 (Galectin): marker via orthology, IEA based on Lgals3 (Rno)
- lin-42 (PAS domain-containing protein;Period protein homolog lin-42): implicated via orthology, IEA based on Per1 (Mmu), per1b (Dre)
- tkr-2 (G-protein coupled receptors family 1 profile domain-containing protein): implicated via orthology, IEA based on Tacr1 (Mmu)
- git-1 (Arf-GAP domain-containing protein): implicated via orthology, IEA based on GIT1 (Hsa), Git1 (Mmu)
- unc-29 (Acetylcholine receptor subunit beta-type unc-29): implicated via orthology, IEA based on Chrnb2 (Mmu)
- nhr-209 (Nuclear hormone receptor family member nhr-209): implicated via orthology, IEA based on THRB (Hsa)
- ced-5 (Dedicator of cytokinesis protein 1): implicated via orthology, IEA based on DOCK3 (Hsa)
- hmgr-1 (3-hydroxy-3-methylglutaryl coenzyme A reductase): implicated via orthology, IEA based on HMGCR (Hsa)
- mfb-1 (F-box domain-containing protein): implicated via orthology, IEA based on CG11658 (Dme)
- K03B8.6 (uncharacterized protein): marker via orthology, IEA based on MMP9 (Hsa)
- ptr-17 (SSD domain-containing protein): implicated via orthology, IEA based on Ptchd1 (Mmu)
- vps-4 (vesicle-fusing ATPase): implicated via orthology, IEA based on Vps4 (Dme)
- mthf-1 (putative methylenetetrahydrofolate reductase (NADPH)): implicated via orthology, IEA based on MTHFR (Hsa)

Identifier: DOID:1094
Synonyms: ADHD; attention deficit disorder; attention deficit disorders; attention deficit disorder with hyperactivity; attention deficit hyperactivity disorders; hyperactivity of childhood
Parent terms: is a Attention Deficit and Disruptive Behavior Disorders
